CDK9 inhibitor 1-7a-B1
Homo sapiens, Probes & Drugs

Targets (8):
- CCNA2 (cyclin A2): biochemical pActivity 5.41
- CCND3 (cyclin D3): biochemical pActivity 5.74
- CCNT1 (cyclin T1): biochemical pActivity 6.62
- CDK1 (cyclin dependent kinase 1): biochemical pActivity 5.41
- CDK2 (cyclin dependent kinase 2): biochemical pActivity 5.93
- CDK4 (cyclin dependent kinase 4): biochemical pActivity 5.74
- CDK6 (cyclin dependent kinase 6): biochemical pActivity 5.1
- CDK9 (cyclin dependent kinase 9): inhibitor; biochemical pActivity 8.19
